4-hydroxy-3-methoxy-5-polyprenylbenzoate decarboxylase activity
Xenopus laevis, Gene Ontology annotations

Catalysis of the reaction: a 4-hydroxy-3-methoxy-5-(all-trans-polyprenyl)benzoate + H+ = a 2-methoxy-6-(all-trans-polyprenyl)phenol + CO2.

Identifier: GO:0120539
Parent terms: is a carboxy-lyase activity
Aspect: molecular function
Evidence codes: IEA electronic annotation; ISS sequence or structural similarity

Genes annotated directly (1):
- coq4.L (coenzyme Q4 L homeolog): enables, IEA; ISS
